microRNA set: HLA-DRB1
Species: Homo sapiens
Database: miEAA, NPInter mature

microRNAs (12):
hsa-miR-939-5p, hsa-miR-378a-3p, hsa-miR-15a-3p, hsa-miR-765, hsa-miR-365a-3p, hsa-miR-3197, hsa-miR-378c, hsa-miR-629-3p, hsa-miR-1321, hsa-miR-1972, hsa-miR-422a, hsa-miR-573
